# intramembranous ossification (GO:0001957)

Organism: Mus musculus
Source: miEAA, GO Annotations indirect mature

microRNAs (5):
mmu-let-7e-5p, mmu-miR-124-3p, mmu-miR-195a-5p, mmu-miR-29a-3p, mmu-miR-29b-3p
